# mantle zone of r5Ve

Organism: Mus musculus
Source: Enrichr library Allen Brain Atlas
Set type: genes expressed above or below the brain average in a brain structure
Resource: http://www.brain-map.org/

Up-regulated or higher (301):
Mgmt Igfbp2 Tigd4 Elovl7 Bmp10 Helq Foxa3 Lif Rnaseh1 Slc10a6 Lrr1 Tsen15 Comtd1 Scgb3a1 Pla2g4a Cdc25a Dmxl1 Itga9 Foxr1 SLCO1B3 Kyat3 Tekt5 KIAA1919 Hmx1 Ino80d
Tlr5 Krt73 Lama1 TP53BP2 Slc24a5 Lipe ZNF454 Slc35h1 Renbp Stra6 Steap1 Trpv4 Rhof Hpdl Nat2 Mecom Stard9 Eif2a Recql4 Gimap1-gimap5 Hccs Slco1c1 Rgp1 Lsp1 Ttc9c
Gpr183 Pde12 Brs3 Mreg Gart Il1a Shc4 Cep70 Zbtb49 Ube2r2 C3ORF20 Atp11c Krt18 Slc22a15 Ddx59 Tcirg1 Mbnl1 Csrp2 Kcnd1 Elmod2 Naalad2 Btnl9 Atf1 Otoa Aanat
Sall4 Adamts3 Tbx15 Cables2 Ccdc38 Usp8 Pax8 Plekhn1 Bpifc Limd1 Tspan32 Cog7 Ric3 Trex2 Fam161a Cyp7a1 Mettl15 Mafk Raver1 Gga3 Slc2a9 Gne Uqcr10 CST9L Ncr1
Ddx52 Gata1 Cmc1 Clec4n Acot4 Jak3 Scaper Kifc3 Ca14 Npb Cldn14 Ccdc68 Adam32 Tcn2 C4ORF47 S100a13 Hibch Rad1 Gsdmd Folr1 Tmem80 C8ORF82 Or6f1 Abca4 Pemt
Kcna7 Or51e1 C9ORF173 P2ry2 Gja3 Lipt2 Nipbl Galnt12 Slc28a3 Ghrh Mrm1 Mrpl10 Slc31a1 Cldn1 Lrrc52 Pkp1 Irak1bp1 Zcwpw2 Klrd1 Esrrg Bcl2a1a Mrps10 Usp39 Sox11 Slc4a5
Acy3 Hnf1a Eci2 Sftpc ZNF444 Rpp14 Gem Mrpl34 Fancm Col14a1 Atg2a Trim40 B9d1 Trpv6 Ogdhl Jmy Fyttd1 Fgfrl1 Kl Colec10 Fkbp7 Ccdc42 Nod1 Abca13 Rnase11
Zfp69 Mto1 Lyzl6 SIGLEC8 Trmu Arhgap29 Vwa2 Prkaa1 Gjb3 Bcas1 C9ORF64 Nrg3 Tyw2 Txlng Exoc3l Spr Naf1 Stk31 Qtrt2 Dnmt3b Fbxo40 Cxxc4 Mmp2 Kcnj13 Ttk
Ms4a5 Asb14 Zfp654 Itgax Col11a2 Lyz1 Ccdc61 Trim72 Fbxo5 Ccdc121 H2az2 Pcolce2 R3hdml Sgcg Urb2 Tyms Batf Ptprc SAA2-SAA4 Otop2 Phox2b Tent5d Enpp4 Rnf152 Slc7a7
Siglec1 Csgalnact2 Nrl LOC81691 Glud1 Tc2n Itpr2 Wdr59 Cd151 Rinl C10ORF88 Nek9 Dusp28 Senp5 Lrrcc1 Dis3l Or13g1 Pjvk Kbtbd3 Ocel1 Fut9 Armcx5 Rasip1 TAS2R1 Odf1
Pld1 Saxo6 Osm Spag4 Gpr157 S1pr2 Chpf Gtpbp10 Pikfyve Pkn3 Eral1 Sostdc1 Dis3 Gpx2 Cdkl1 Prmt3 Taf5 Ptger1 Lrrc3c Hectd3 Plcd4 Osbpl7 Prss58 Nfyc Tmem232
Tmem207 Poldip3 Tmem169 Lgals3bp Pdpn Scarf2 Ttr Smad6 Acaa2 Rassf4 Kcnj1 C4ORF51 Fermt3 Tbc1d2b Aqp1 Fzd4 Pgls Apoo Plekhg4 Lpcat2 Cldn2 LOC100505478 Unc5cl Cc2d1b Ing1
Ubr1

Down-regulated or lower (300):
Aadac, Acot8, Adra2b, Ahsa1, Aknad1, Alas1, Anapc16, Anks1b, Anks4b, Ap3m2, Apip, Arf3, Arid1b, Arid3b, Armc5, Arpp21, Astn1, Atg13, Atp11b, Aup1, B3galnt1, Bcl11b, Btbd3, C10ORF54, C16ORF91,
C1ORF123, C4ORF29, C6ORF62, Ca4, Cacna1e, Calb1, Camk2a, Camk2b, Cbx2, Cbx7, Ccdc27, Ccdc28a, Ccn4, Cdc42ep2, Cdh11, Cdh8, Cdk5r1, Celf2, Chd3, Chd5, Chrm1, Ciao3, Clec10a, Cnpy4, Comt,
Cpne5, Cpne7, Cpsf7, Crip1, Cry2, Csmd1, Ctxn1, Cxcl13, Cyc1, Cyp17a1, Cyp46a1, Cyria, Dab1, Dagla, Dapk1, Dapk2, Dcaf12, Dcaf12l2, Dcaf7, Dclre1b, Dctn6, Dgkg, Dhfr, Dhx30, Dlx6,
Dpf1, Dpy19l3, Dync1li1, Eef1b2, Eef1g, Egr1, Eif3m, Elmo2, Enox1, Epha7, Ereg, Etv5, Exoc6, Fancb, Fbxw11, Fbxw4, Fermt1, Fgd6, Fkbp1a, Flrt3, Fmo1, Fos, Foxj2, Ftsj3, Fyn,
Gabra4, Gabrb2, Gap43, Gdf2, Gdf6, Glg1, Gnao1, Gng4, Gpr26, Gprin1, Gps1, Grhl1, Grik5, Gtf2a1, Hbs1l, Herc1, Hnrnpu, Hook1, Hpcal4, Hs2st1, Hspa1l, Hspa2, Ift38, Igsf8, Il34,
Itm2b, Itm2c, Jph4, Kansl1, Kcnb1, Kcnj2, Kcnq5, Kcnt2, Kctd16, Kdm4b, KIAA1211L, KIAA1598, Kras, Kri1, Lhx6, Lix1, Llgl2, Lmbr1, Lratd1, Lrrc3b, Lrrc42, Lrrtm1, Macroh2a1, Man1a2, Mansc1,
Marcksl1, Marveld1, Matn4, Mcfd2, Mef2c, Mettl8, Mfap3, Mical1, Mlf2, Mmp17, Mpo, Mprip, Mrpl14, Msl1, Myt1l, Naa35, Nars2, Nck2, Ncoa5, Nedd4l, Nedd8, Nell2, Nfu1, Nono, Npepps,
Npy, Nsf, Nucb2, Nucks1, Nudc, Nupr1, Nxph3, Oaf, Osbpl3, Osgep, P3h3, Pank1, Parp8, Pcdh1, Pcdh18, Pcdha2, Pcdhga12, Pcsk1, Pde1a, Pdzd4, Peli1, Pes1, Pkm, Plod2, Pnma2,
Poglut2, Polr3f, Ppef2, Pprc1, Prkar2b, Prkca, Prkg2, Prr12, Prr14, Prrc1, Prrc2a, Prss12, Psme1, Ptpru, Ramp1, Rasal1, Rassf1, Retreg2, Rflnb, Rfx3, Rhbdl1, Rims3, Rln1, Rnase10, Rnasek,
Rnf180, Rnf2, Rorb, Rps21, Rps3, Rtn1, Rtn4rl1, Sar1a, Scn2a, Scn3b, Sdccag8, Sectm1b, Selenok, Senp3, Sergef, SERPINA1, Sgcz, Sh3gl3, Sh3yl1, Shisa7, Sidt1, Slc24a3, Gda, Slc25a38, Slc2a13,
Slc33a2, Slc36a2, Slc6a6, Sltm, Smpd4, Snrnp70, Spata2, Spats2, Spint1, Sprn, Srpx2, Ssbp4, Ssr3, Stx1a, Syngap1, Synpr, Syt1, Taf12, Tafa3, Tbc1d13, Tecpr1, Tef, Thap1, Tmbim6, Tmeff2,
Tmem164, Tmem198, Trafd1, Trappc9, Tspan10, Tspyl1, Txndc12, Ube2h, Ube2k, Unc5d, Uqcrq, Vamp2, Vax1, Vmac, Vps33a, Vti1b, Wdr5, Xkr4, Xpo1, Yipf5, Zbtb8b, Zfp207, Zfp608, Zmynd11, ZNF644
